# FAD diphosphatase activity

Organism: Macaca mulatta
Source: Gene Ontology annotations
Aspect: molecular function
Evidence codes: IEA electronic annotation

Catalysis of the reaction: FAD + H2O = AMP + FMN.

Genes annotated directly (2):
- FLAD1 (flavin adenine dinucleotide synthetase 1): enables, IEA
- NUDT6 (nudix hydrolase 6): enables, IEA

Identifier: GO:0047884
Synonyms: FAD pyrophosphatase activity; FAD pyrophosphohydrolase activity
Parent terms: is a dinucleotide phosphatase activity
